NADH kinase activity
Arabidopsis thaliana, Gene Ontology annotations

Catalysis of the reaction: ATP + NADH = ADP + 2 H+ + NADPH.

Identifier: GO:0042736
Parent terms: is a kinase activity; is a phosphotransferase activity, alcohol group as acceptor
Aspect: molecular function
Evidence codes: IBA biological aspect of ancestor; IDA direct assay; IEA electronic annotation

Genes annotated directly (2):
- NADK1 (NAD kinase 1): enables, IDA PMID:15711971; IEA; IBA
- NADK3 (NAD(H) kinase 3): enables, IDA PMID:15347288; IEA; IBA
